Disease: orchitis
Species: Rattus norvegicus
Database: Rat Genome Database disease ontology annotations
Description: Inflammation of a TESTIS. It has many features of EPIDIDYMITIS, such as swollen SCROTUM; PAIN; PYURIA; and FEVER. It is usually related to infections in the URINARY TRACT, which likely spread to the EPIDIDYMIS and then the TESTIS through either the VAS DEFERENS or the lymphatics of the SPERMATIC CORD.
Identifier: DOID:2518
Synonyms: inflammation of testis; Orchitides; orchititis
Parent terms: is a testicular disease
Child terms with annotated genes: Experimental Autoimmune Orchitis (5)
Evidence codes: IDA direct assay; IEP expression pattern; ISO sequence orthology

Genes annotated directly (8):
- Abca4 (ATP binding cassette subfamily A member 4): ISO from ClinVar PMID:11017087
- Ccl2 (C-C motif chemokine ligand 2): IEP PMID:14638441
- Ccl5 (C-C motif chemokine ligand 5): IDA PMID:11897701
- Ccr5 (C-C motif chemokine receptor 5): severity, IEP PMID:22351899
- Cd86 (CD86 molecule): IEP PMID:18381617
- Il6r (interleukin 6 receptor): IEP PMID:16458979
- Pecam1 (platelet and endothelial cell adhesion molecule 1): IEP PMID:22351899
- Tbx21 (T-box transcription factor 21): disease progression, IEP PMID:21109610

Further genes annotated to more specific terms (4):
Hspd1, Hnrnph1, Inha, Serpina1
